Aquaporin-mediated transport
Rattus norvegicus, Reactome, Enrichment Map gene sets

Identifier: 10184287
Note: members projected from human orthologs

Genes (37):
Aqp1, Aqp11, Aqp12a, Aqp2, Aqp3, Aqp4, Aqp5, Aqp7, Aqp8, Aqp9, Avp, Avpr2, Gnas, Gnb1, Gnb2, Gnb3, Gnb4, Gnb5, Gng10-ps1, Gng11, Gng12, Gng3, Gng4, Gng5, Gng7,
Gng8, Gngt1, Mip, Myo5b, Prkaca, Prkacb, Prkar1a, Prkar1b, Prkar2a, Prkar2b, Rab11a, Rab11fip2
